posterior polymorphous corneal dystrophy 3
Homo sapiens, GenCC gene-disease validity submissions

Identifier: MONDO:0012200

Genes (1):
- ZEB1 (zinc finger E-box binding homeobox 1): strong (autosomal dominant, Labcorp Genetics (formerly Invitae)) PMID:16252232 PMID:17935237; definitive (autosomal dominant, G2P) PMID:15384081 PMID:16252232; strong (autosomal dominant, PanelApp Australia) PMID:16252232 PMID:20036349
